# kynurenic acid biosynthetic process

Organism: Aspergillus nidulans FGSC A4
Source: Gene Ontology annotations
Aspect: biological process
Evidence codes: IEA electronic annotation

The chemical reactions and pathways resulting in the formation of kynurenic acid, 4-hydroxyquinoline-2-carboxylic acid.

Genes annotated directly (1):
- ANIA_05616 (kynurenine--oxoglutarate transaminase): involved in, IEA

Identifier: GO:0034276
Synonyms: 4-hydroxyquinoline-2-carboxylic acid biosynthetic process; kynurenic acid anabolism; kynurenic acid biosynthesis; kynurenic acid synthesis
Parent terms: is a kynurenic acid metabolic process; is a monocarboxylic acid biosynthetic process
